Gene list: LN319
Species: Homo sapiens
Database: Harmonizome dataset CCLE Cell Line Gene Expression Profiles
Description: Anaplastic astrocytoma cell line. (BRENDA Tissue and Enzyme Source Ontology, BTO_0002215)
Set type: cell line
Association: gene-cell line associations by differential expression of gene across cell lines
Measurement: gene expression by microarray

High expression (525):
PRSS35 KIRREL3 LOC100506431 PLEKHG1 LOC400940 POU3F2 PDPN ADAMTS16 SSX2IP GSX2 CHST10 KIAA2013 LONRF2 PCDH20 ACTG1 RCC2 SACS ACIN1 SORCS3 CLCN6 CERS5 HOXB3 BOC VLDLR POMT2
PRDX6 PDZRN3 LRRC8E MTOR NEXMIF NTN1 PAK3 ESRG SFXN5 GPC4 GMEB1 NR2E1 KIF1B DNAJC16 CCL2 SUZ12 OTUD3 CLASP1 NEDD9 MUL1 FZD7 TMEM221 UPRT PIGS SLC9A6
RPPH1 SLC35F1 KCNAB3 ZNF462 CPT1C TARDBP AASS TUBG1 LZTS1 CNIH3 TMEM160 CDO1 RIPOR2 TMX1 FOXG1 GSC LLGL1 CDH24 SLC35E2A LIPG ABTB2 ZNF436 TBCD DOK5 RASL11A
ADGRE5 CNR1 SDF2 SPDYA YJEFN3 KDM1A ZNF324 KCND3 SLC25A11 ZNF587 ZBTB22 EML1 FBN2 WHAMM DERL2 USP22 SMIM13 SUGP2 GPR137C RGS6 TMEM201 CHRNA9 SGSM2 NRXN3 PELI2
RFX4 MFAP2 OR7A10 ARHGEF4 CYB5R1 FKRP NTRK3 DOCK7 SLC25A29 RBM25 SCN4B ZNF367 PRSS12 FAM181A MIR9-2HG MYO10 LRRC45 EFR3B NPBWR1 ATP1B3 ENHO CPNE4 LCN1 NEURL4 CCDC18
B3GLCT AREL1 HECW1-IT1 RER1 SLC25A35 CROCC FSTL4 CMYA5 ZNF483 DNAH9 CEND1 CASP8AP2 MALT1 TNC LRIG1 LIMA1 AKNAD1 ACTL7B SKI DHCR24 HECW1 DLK1 TAOK1 ADGRV1 NANOS3
WDR6 CADM1 ZNF8 EGR2 NIPAL3 FAM120C CXCL14 TEDC1 SOX3 SRSF4 NPFFR1 TMEM178A HEATR5A SIM2 NSUN6 LRRC8B GLIS3-AS1 TP53I13 MFN2 STX10 SMYD4 CUL9 TMEM25 ERG28 CASKIN2
HIGD1B VSNL1 NLGN4X MSTN KIF26B HP1BP3 CHERP PDGFRA KPNB1 PCNT ST6GALNAC5 ANKUB1 GPM6B SRP14 ARHGAP36 PCDH19 SVEP1 CEMP1 ADAM33 TACR1 ECE1 TMUB2 KTN1 SRSF10 CASZ1
SEPTIN4 EFNB2 TMTC4 YJU2B PIP4P1 POPDC1 ASB6 TOP2A MIRLET7BHG ELOVL1 CPA6 EMC1 FAM238C FAAP100 NHSL1 PIPOX ZGLP1 LRRC8A ZNF843 B3GALT6 PIMREG LIN7B LOC145474 DGCR2 SPEN
ZNF76 CHN1 DIRC3 KLHL20 TLE1 SALL1 MYL10 ZNF446 PTGFRN SYPL2 TJAP1 NPY2R MPV17L SFPQ ABCD4 EXTL2 HTRA1 RNF145 MSI2 PIAS4 TSPAN5 CHRDL2 CNGA3 GALNT18 GLI3
PLEKHM2 EZH1 RASSF8 REV3L CEP131 RHBDD3 CTDNEP1 LOC284023 GPS2 RAB34 DPY19L2 C8orf34 SV2A TMEM43 GRIA3 IPPK TNRC6B VANGL2 PSRC1 NKX3-2 SEC14L1 NFE2L1 SLC5A3 PLPPR4 MIIP
SYT11 TMEM101 PARP11 CDON LRRC8D FBXW5 NUP85 RGMA TMEM100 DAD1 KCTD17 GNRH1 CAPN11 HAUS8 SOX2 TUB B3GNT6 THRA CNTROB PNMA1 MAMDC2 LYSET CCDC47 ANXA2R NUP93
RBM23 SEMA6D CYTH2 ANKRD24 NAT14 TSHZ2 HOXB4 CEMIP2 QKI KCNH5 ZDHHC15 GPR135 KCNE1 GDF3 FAM135B GPR88 SFRP2 FAM20B CX3CL1 PBX1 POGLUT1 APOA4 MMP15 CCDC137 PPP1CB
SMPD1 SYNE2 KLHDC8A EXTL3 ZDHHC8 ZSWIM6 NT5C3B TRPV1 AGTRAP HDAC3 ZSCAN5A CYP46A1 ZDHHC13 CRB2 TCF19 DDX24 FBXO21 HPSE SLC26A11 HTATSF1 SLC25A41 ARX DLX6 APPBP2 CDC20
GPR162 SLF2 GRIA1 RBP1 DIPK2A IVNS1ABP PNMA8B SLC4A11 SLC25A44 SRRM3 COL20A1 EMC9 NECAP2 TLL2 LURAP1 DNAAF8 LARGE1 BBX CDH4 GAL3ST2 SOWAHC PRR29 CCKBR C11orf87 MXD3
WSCD1 CSNK1D IQCF1 PREP PARP2 VPS9D1 NCK1 FAM110D NACC2 CYP2A7 SUPT5H EFR3A SLC66A1 NLGN2 CES1P1 GLG1 GBP5 LRP4 LRRC3B PITX3 SLC8A3 ERVK13-1 KCNJ2 GGH PCYOX1L
POU3F3 THRAP3 GLIS3 SCAP ASH1L FTSJ3 MVB12A ATXN7L3 APBA2 HIVEP3 ACTN2 MFAP5 GAD2 SST FADS2 HSP90AA1 DVL2 CDK5RAP3 ERH RPUSD1 CELSR2 SFRP5 KHDC3L GJA4 NPFF
CRTC1 HK3 ZBTB20 ARL13B CNIH1 ATP10A GRM4 CUEDC1 SLCO2A1 ASPM MAGI1 LY6G6F EPN2 DNAJA1 XPR1 MUM1 NACC1 LOC100506504 TPRG1 CCDC142 IGHV4-34 GPR161 CRK PTCHD1 TOM1L2
SUCO ELMOD1 NFIX FASN SIPA1L3 PACSIN1 LSG1 GJA3 ASTN2 IFI27L2 GCNT2 SNORA61 SH3RF3 ARMC5 CNIH2 MEG3 SUSD6 CC2D1B NUDC TMED8 KIF17 SLC38A10 KAT2A TP53I11 LINC00029
CASP9 UCP3 CKB POMK CD40LG RELCH PRR11 MPDU1 ROM1 SZT2 MACF1 LMO4 GALR3 RNF175 ACVR2A LYPD1 NT5C GPS1 ZNF500 XXYLT1 TTYH1 LARGE2 MAN1B1 ZFHX4 SIPA1L1
ATAD5 SMG5 LINC01551 CIT LRP6 DAG1 CLCNKB KIDINS220 IGHV1-46 CLK2 ABCC10 AMIGO3 TXNDC12 FAM111B SMO LIMS1 IGF2R PNCK MAP3K14 ADM2 TMEM170B SPRY3 MICA COL9A2 SNAPIN

Low expression (509):
UBE2F, RERE, TMEM41A, EIF4A2, STATH, PARK7, LOC100287576, REG1CP, CCDC124, RAB3C, CRYBG3, UTP14C, ZNF804B, INTS6, LRRK1, ZNF512, U2SURP, COPS8, BET1, TRAV24, CHN2, STAG3L4, LOC728024, C4orf36, RPS23,
BROX, EPHA7, LINC00486, RIMS2, DCDC1, BPNT1, EPYC, SENP2, FRG2C, PLSCR2, SLC4A4, OR51B5, ATIC, MYH2, UGT2B17, NAALADL2, IFT54, CEACAM3, NDUFA10, PRKG2, ALOXE3, RHOBTB3, POLR1F, DUS4L, PNPLA4,
CXCL13, ZIC3, PMS2P1, SRFBP1, LOC644135, TOMM7, FOXP1, SLC9B1, GIMAP6, AOX1, KRT12, ZNF394, MPLKIP, KCNH7, RNF32, MMP3, NT5C1B, HS1BP3, ABHD14B, ZC3H12B, ADGRG7, PIWIL4, GLOD5, CNGA1, TTLL4,
IPO8, CYP3A5, TRIM78P, CA5A, ZNF385A, LOC100499489, SLC35D4, ORM1, RFESD, PDAP1, SPATA2, LOC100507389, LRRFIP1, NOA1, TCHH, SPRYD7, SEC61G, PLEKHA8, FBXO28, TRMT2B, COX18, GNPAT, GPX2, IGSF5, CFLAR-AS1,
SPZ1, CPED1, KCNK17, PMAIP1, DLEU1, LINC01148, CBLL1, FAM43A, STN1, WBP2NL, SCN11A, VNN2, AQP9, FOXP1-IT1, OR1D2, RALA, TEX47, KRT20, HUS1, AFM, LIN7A, GTPBP10, HTR2C, PSMD5, ANKH,
ZNF33B, IKZF2, RNASEH2B, KCNJ8, RCBTB1, NRG4, SPATA31F2P, NSUN5P1, SOX6, USP14, VPS41, DIS3L, CFAP57, LINC00520, RFC4, TMEM116, RAB6A, C17orf67, QNG1, SLAMF6, CYYR1, TUBGCP5, BNC2, CXCL3, GYPA,
KRABD1-AS1, CYP7B1, MTFMT, FAM107B, OTULINL, MYO1B, ST6GALNAC1, ZNF717, IMPG1, SPHKAP, COMMD10, ATP13A4, MIPOL1, TDRD1, RGS4, PDE5A, NOCT, TMEM156, ANKRD31, HTATIP2, CD1E, NPHS2, RNF122, VAC14, SLC2A2,
DPPA5, TRIM13, GANC, ANKRD34C, NOL4, LOC100130700, TMEM106B, SNORC, ZNF19, GCNT4, NTM, DNAJC5G, TBC1D4, CLCA2, STARD6, OR2L13, UVRAG-DT, SACK1B, DPH3P1, MALSU1, CASP10, RNF17, OR2B2, CSRNP3, LOC100505716,
DEUP1, R3HDM2, MAS1, XPNPEP3, RALBP1, PTPRB, FCGR2B, PEX19, PUS7L, PLEKHA8P1, NMD3, CCDC90B, MIF, ZKSCAN1, COG5, PICALM, MS4A1, SIRPG, STMN2, ALG10B, GSC2, PABPC5, OTUD1, ZKSCAN8, DNAL4,
RPL14, NDUFA5, ZNF23, THAP5, SRI, GREB1, FLT1, UPK1B, RIOX1, RAET1E, RPL22, ARL5A, PLCB1, KRTAP4-9, IBA57, RNF141, FLI1, HERC3, ARHGEF26-AS1, SLC7A14, BANF1, GPR15LG, TRAPPC11, YTHDF3, EHD1,
GABRG1, LHFPL5, MAB21L3, SNRNP27, NCOA3, NOM1, SKAP2, SLC2A13, ZKSCAN5, S100A9, CERS3, CFL1, PLCXD3, KCND2, LOC100506172, YAE1, FMN1, WBP11, ZBED8L, CEACAM8, ASZ1, LACC1, CYBA, HAND2-AS1, PIH1D2,
MAGEL2, DERA, LYSMD1, BRAF, FBXO15, FOXE1, LINC01465, MRPL41, SLAMF1, VN1R2, GNRHR, SMR3B, GAR1, ANGEL2, KPNA3, C12orf60, PRMT9, MYT1L, RITA1, DMBX1, TBCCD1, MEIG1, OR52A1, PPP1R11, DLGAP1,
EVI2A, SCIN, SLC24A3, PPCS, NALF1, BFSP1, SNRNP35, PSG11, TRMT61B, CDV3, MBLAC2, PTPN22, SPICE1, CLMP, APOBEC4, CHMP2B, ZNF665, PCGF1, ADH1A, LOC100652770, LOC100507291, ZNF233, NUDCD1, IL1A, LINC00301,
CITED2, CALHM6, STYXL1, ERFE, ERVMER34-1, BLCAP, SCARA5, RAD9B, PLAGL2, LOC100130458, TFAP4, MRPL30, CDH11, FGL2, MOSPD3, LOC100505609, IDE, EPM2A, CWC22, LOC401320, BACH1, DCAF17, TAMM41, PRR23E, LOC100505658,
FMO4, TRAV26-2, RASA1, VPS36, TRA2B, KICS2, RLIG1, ATP23, PKHD1L1, LRRC57, LOC389906, NEUROD1, GABRA1, NOB1, SLC17A4, COPZ1, LINC00470, LRRC37A3, SNX13, RRN3, PDE4D, EIF3H, ST18, RARB, ZNF846,
TYSND1, IQUB, ZNF16, ZNF12, HSH2D, LOC100652931, MAPKAPK5, NPM1, LOC339975, ANAPC10, ESM1, DIRAS2, GSTO1, TIGD6, HILPDA, VPS50, TRIM67, CCDC39, FAM217B, DNAJC24, LINC00102, ANKRD53, ING2, CYP2C9, MAD1L1,
PTER, FAM204A, H3C1, RPS6KA6, NOL9, STAMBPL1, NTAQ1, PATL2, ASPA, CLEC7A, CTAGE1, ZFAS1, PYHIN1, MYOT, LOC100505797, MRPL48, ZFP69, ITM2A, TRAV6, VAPA, PYCR2, ATG13, CYCS, DPPA2, TYRP1,
SLC7A6OS, CLCA4, SLC35F3, EGLN1, RRP15, KRTAP9-9, ARMC10, LOC100505851, CAPN1, WIF1, REPIN1, RCAN2, INTS12, FBXW11, STK17B, MS4A6A, ZFAND1, ATP8B5P, SOSTDC1, MALRD1, GCFC2, VPS4A, EVI2B, INGX, TLL1,
ZNF343, LOC145845, GYPB, TAX1BP1, ZNF563, GPR68, ST8SIA4, YKT6, CXCL6, TLDC2, FLJ31104, ACBD3, STXBP5, IRAG1, NYNRIN, USP42, GORASP2, WWP1, NAPG, NFXL1, MAP3K11, AQP4, PLCG2, ZC3H3, LOC100505985,
DHRS7, LRRIQ3, ZSCAN25, FAM133A, PHACTR3, SPATA8, ZNF701, PLXDC1, KDM7A, CIMIP4, ST20-AS1, LUC7L2, KRTAP4-12, BTBD2, CDR2, PSMC2, TRMT9B, AGTR1, PLEK2, CLEC5A, CYP2A13, VHL, HNF1B, USP25, FMO3,
COG2, ANKRD29, LOC100507477, LOC100506827, UBE2D4, DNAJC2, MYRIP, ECD, KCNJ13
